# 12734205-TableS4

Organism: Homo sapiens
Source: Harmonizome dataset GeneSigDB Published Gene Signatures
Set type: PubMedID
Association: gene-PubMedID associations by PubMedID of publication reporting gene signature
Measurement: association by data aggregation

Genes (136):
EPHX1, ID3, MOAP1, HDAC1, MYO1C, DPH1, MATN2, SLC1A5, CBR1, CDH13, ACTA2, AKR1C3, APOBEC3G, PAICS, CDH11, ADAM23, ERH, TMEFF1, UBE2E3, LAPTM4B, PAM, SAT1, CLU, PCSK6, TM7SF2,
RPA3, SNRNP35, CNN1, ASNS, RAB5C, SBSPON, SERPING1, SPARCL1, BAMBI, WNT5A, DAPK1, MAEA, GPX3, TSPAN6, RTF1, ILF2, SAMM50, HSD17B6, PMM2, ALDH1B1, SECTM1, PKD1, NASP, CSTA, FTO,
CKS2, UBE2S, IL1R1, GTF2I, DNAJC7, ABLIM3, H2BC12, CTH, TWIST1, MDK, MRPL40, HIP1, NUDT3, MME, MRPS21, RIPOR2, PPP4C, SUMO2, MMD, YPEL1, GREM1, ADORA2B, TRRAP, EIF2S3, ARL6IP1,
ADGRL2, ANXA3, NEFH, NPR3, CCDC69, CUX1, ACTG2, SAMHD1, RRS1, SH3BP5, TYMS, CRCP, FLNA, SCD5, ALDH1A3, ALDH3A2, NPM3, DIRAS3, PGD, TUSC2, SCG5, TSPAN8, CCNB1, TPM2, PDE6D,
JOSD1, MEST, MYO10, NOVA1, GMPR, PLSCR1, LMOD1, COL15A1, POLR2D, TM4SF1, QDPR, CNPY2, CYB5A, CHERP, AQP3, SORBS3, DSP, RFX5, COX17, ABAT, SAP18, ACTN1, HNRNPC, VCAM1, SCRG1,
AMOT, GSTA4, SEC14L1, CSRP1, INHBA, RARRES1, HTR2B, ANP32A, RAPGEF4, PCGF3, MYC

Study: PMID:12734205
Link: http://genesigdb.org/genesigdb/signaturedetail.jsp?signatureId=12734205-TableS4
